TEAD4 (TEA domain transcription factor 4)
Homo sapiens, ChIP-Atlas target genes

Method: ChIP-seq peaks within 1 kb of the transcription start site, averaged over public experiments; at most 1,000 genes are listed

Genes ranked by mean peak score (1000):
AMOTL2, LATS2, PTPN14, MYL12B, PKP4, LRP6, MYL12A, SKA2, PRR11, CCN2, WWC2, TSPAN4, TEAD1, FSCN1, TEAD4, GINS1, DNAJB5, CTDSP2, ARHGEF17, VEPH1, NR4A3, TRIP6, TK1, PRKCI, C18orf63,
SYDE2, AVPI1, RABEP1, NEMF, NEBL, RAD23B, SLC12A5, KNL1, SH3BP4, PFKFB3, GLIPR1L1, ANKRD1, EHBP1, SLFN12, MTRNR2L2, SNRPC, CFAP54, CFAP298-TCP10L, CFAP298, ZMYND11, RBM17, POC1A, CREB3L2, SERTAD2, MTRNR2L8,
CELSR3, ZBED5, CRY1, NR4A1, EIF3M, ZNF181, H4C8, KCTD11, HDAC7, KNTC1, SH3TC2, ZNF185, AJUBA, WTIP, S100A13, CHTOP, VGLL4, MSANTD4, TRA2B, SMNDC1, DUSP3, THAP6, MXRA8, FEM1A, PARP2,
ITGB2, PAPSS1, LHX4, EIF4G2, ZNF839, ATAD2, PHACTR4, PRKCSH, ODAD3, CLK1, KANK3, THBS1, SSR3, BCAM, S100A16, MCCC1, AP2M1, SLC39A1, CLTB, DAGLB, FBXL18, ZNF609, GAS2L1, SPAG7, ADGRF3,
ATF7IP, TMEM200B, RPS3A, SBDS, GRN, RAPGEF2, SIX5, YWHAE, MAP3K13, TRAM1, RIOK3, CCDC12, NBN, TGIF2, PARG, WBP11, C12orf60, PHLPP1, APPBP2, EIF3F, UEVLD, DDX17, RNF43, PDSS2, NAA50,
ATP6V1A, PRMT5, SRSF3, ZC3H6, DMKN, ANLN, KRTAP2-3, SMAD7, SMC3, PPP1R13L, POLR1G, EPC1, PSAP, COXFA4, TMEM265, WHR1, DXO, KRTAP3-1, LDB1, PPP4R3B, CFAP418, DYNC2I2, CEP170B, LAMB2, RBM8A,
MATCAP2, SLC49A4, HSPBAP1, NFYC, NOTCH2NLC, UNK, HMGN4, MSRB3, ADGRG1, CCN1, SYDE1, SRI, ROCK2, TBCCD1, DNAJB11, CAST, NDUFS7, CCDC107, TNFRSF12A, NOTCH2NLB, ZBTB38, FAM186A, CDK11B, PDCD1LG2, CDK11A,
BICD1, CDS1, ZNF169, TUBG2, RABGEF1, SYNJ2, YPEL3, CNN3, FAM111A, ADIPOR1, PPP6R3, SMARCC2, RNF207, ETV4, CLDND1, SERPINB8, ILF2, CLU, RARG, ERBB2, PKD1L2, NOLC1, RC3H2, AXL, DELE1,
IFTAP, TNFAIP1, IFT20, KRT80, DIS3L, ABCB8, HSPA6, CHCHD3, TRAF4, SLC12A4, WDR74, POLG, CNTRL, CHST14, E2F6, SCNN1A, LMOD1, HELZ, PGK1, NKIRAS1, H3C2, BCL9L, CTDSPL2, HGS, ARL16,
CCDC90B, MATN3, FKBP9, RXRA, HMGB2, PHF8, GTPBP3, EPHA2, SYTL2, RCAN1, NOTCH2NLA, UBL7, IFRD1, TBC1D22A, DUSP4, TNNT2, POLR3E, H2AC4, MSANTD3, CALD1, NR1D2, CD2BP2, CLYBL, RHBDF1, RBM22,
TCF19, CCHCR1, OSMR, CLTC, DEAF1, TJP2, MICA, SORL1, DNAAF8, ANKS3, RAI14, MYL6, SIRT4, BCAR3, ZBTB45, GART, PAPLN, MAP1B, TMEM106C, ALG10, COQ8B, RHNO1, FOXM1, OARD1, RBBP5,
TRAK1, GPR39, ALOXE3, MAPK6, NOTCH2, THOC3, DNAAF11, TGIF2-RAB5IF, DPP9, PAWR, RAB11A, GSE1, ILF3, MCC, SVIP, ARNT, C12orf57, ZBTB11, HNRNPD, NCOA7, TRIM37, GCNT2, CST6, ITGB1, NLRP3,
TIA1, PDCD6IP, ATP6V1F, PTPN21, KIF20A, BRD8, STN1, ERCC6L2, LAMB3, REPIN1, CBX5, APOL2, COP1, ZCCHC8, RHOD, MED16, ANXA3, HEATR1, KRT8, S100A2, OTUD1, LTA4H, XKR7, STARD10, POLDIP3,
SACM1L, KPTN, MED18, PANX1, ELOB, TIGAR, TMEM9, SEH1L, YAP1, CXXC1, DAG1, PLEKHG3, ATP5F1A, LUC7L2, APRT, TBL1X, DPAGT1, ZNF214, NLRP14, DDX5, SYNJ1, GPN3, FAM216A, ZNF234, NFATC2IP,
DNAJB4, TACC2, NUTM2E, FBXO31, POGZ, LSM14A, KIFBP, RBM12, CPNE1, KIFC3, CTH, HRCT1, CDK6, DMTF1, B4GAT1, RPL6, PTPN11, ZBED11, METTL26, NPAS4, CHD7, TMEM259, DAB2, PPIA, PIP4K2B,
APEH, SMARCA2, ARHGEF10, DYRK1A, RNF19A, NFYA, COL21A1, PCF11, DHRS3, P4HTM, EIF4A2, ATG4C, FGF1, GIPC1, PLEKHG2, NUFIP2, NCOA3, CD82, FMC1-LUC7L2, FMC1, CDK5RAP2, AFG3L2, DCT, MICB, HRH1,
FZD7, SOWAHC, SEPTIN10, CCDC59, CNKSR1, CLCF1, AMMECR1L, ZCCHC4, TNS2, FUNDC1, RAD18, PLEKHF2, PRIM2, MIEF2, PLEC, COX20, LARP1, MAP3K4, IRF2BPL, DBT, PRRC2A, SHF, MAMSTR, CAVIN1, MRPS14,
AHNAK, GSTA4, CFAP276, HNRNPA1, EDC3, TUBB6, RPL27, NKIRAS2, RFC1, ZNG1E, LMNTD2, TMOD3, STX7, ZNF391, MALSU1, ALG10B, THAP1, RGPD2, RGPD1, SARS2, MRPS12, HSPA4L, SMIM3, UNC13D, COBLL1,
WIPI1, RPS13, ZNF444, FBXO38, HNRNPM, NEXN, MAB21L4, NATD1, B4GALNT1, VKORC1L1, PRR7, CMIP, CSE1L, CSNK1A1, SEMA3C, PRSS22, PRR3, GNL1, KCTD3, SFPQ, TRIM5, TCTN3, GTF2H2C, CD59, L1CAM,
MCM7, GTF2H2C_2, HDAC9, SWAP70, IQSEC3, MAP2K3, MBNL2, RPS29, CDC37, CIRBP, SRSF5, LIMA1, AP4M1, OSBP, HIVEP2, RRAS, CYBRD1, POLR1F, LYPLAL1, PEPD, TCF4, FAM13B, TINAGL1, TMCC1, COTL1,
PPIL1, ZMYND8, PICALM, SRCAP, LOC730183, CA5B, MARCHF4, SYT16, PDK2, DNM1L, VOPP1, TMEM139, PTDSS2, IDH3B, NINJ2, ERICH2, PPEF1, PRDM11, RPL32, KHDRBS1, NANP, RAB30, PHACTR1, PPP1R14B, NXNL2,
TIAM1, ZNG1C, SPOP, LMAN2, AOPEP, DTD2, KDM4C, WIPF2, STAT2, CDC42EP1, ZMYM4, TTI2, NIPAL3, KANSL1L, LMCD1, MT2A, ING1, ETS1, PIK3R4, CIB4, ZNF12, HIF3A, BMPR1A, MXRA7, SLC25A23,
TMBIM4, HTRA2, DESI2, NDST3, KIF22, MCM5, HNRNPL, NNMT, ELF1, KLHDC7A, ACLY, PCIF1, MAP3K7CL, PRPS1, ACTN4, TTLL12, THG1L, ABL2, IPPK, RGS5, SLC37A4, CAMSAP2, OGT, NUP107, SYT8,
LRRC37A3, HTR5A, MRPL48, PTPN23, WBP4, AMD1, TMT1B, HSPA4, VTN, EIF5, TMEM160, SETD3, CCNK, ZNF611, UBXN4, NECTIN2, CDK19, TGIF1, MORF4L1, RBM47, DUSP6, POR, SH2D4A, COPS7B, LASP1,
APBA1, SLC35B1, NAB2, DGLUCY, RBMXL1, KYAT3, DLC1, HACD1, RTN4, LUC7L3, DST, SMARCD2, ARHGDIB, FAAP20, POT1, ST20-MTHFS, KPNA4, PLPBP, ARL14, ING4, AKAP9, L3HYPDH, COL9A3, ZNF76, S100A12,
TPD52L2, AIP, H2BC4, H2AC6, PHLDA3, TBCE, CAPN2, MRPL45, PNO1, ANKRD13C, VWC2L, CCNL1, TOMM20, GFOD1, IL16, PTGR2, ZNF623, AZIN1, MAML1, PLGRKT, BEX4, SLC7A6, CAPN5, IFNAR1, CFLAR,
PLPP2, CXXC5, MEMO1, GLRX2, ANGEL2, MAPKAPK2, MRPL44, ZNF106, SF3B1, ACVR1, RAF1, CSDE1, DLX4, ATF3, MAGI1, VARS2, KYAT1, MED13, AMACR, RBM5, MBIP, FABP3, PYROXD2, FREM2, RACK1,
SEC62, ECHDC1, DENND1B, MSL2, KIF15, KIAA1143, EEF1A1, MTIF2, ZNG1F, PHAX, LMO7, BSG, TSLIG2, ZNF699, ZFHX3, KCNMA1, DUSP23, LPP, FANCC, TRAPPC14, PLEKHG4, TET3, CIPC, PRXL2B, PLS1,
DNAJC9, ZNG1B, SNRPE, CLVS1, PSMC5, FTSJ3, RCC1, RNF145, MCUR1, PRKAG2, NAP1L1, PAQR4, ZNF141, TBC1D14, DNAJC7, FIGN, TTC32, HLA-DMA, SLC45A4, IPO13, ST6GAL2, IFI16, TYSND1, SMPDL3A, JADE1,
DCP1A, PPP1R15B, IER3, ZNF226, ZNF432, XPC, LSM3, RPP40, SAFB2, SAFB, STARD13, FGD3, VAMP5, GNL3L, CEP15, PRPSAP1, HMGB1, SRF, ERCC3, U2SURP, POLR3B, MAP3K3, ZNF439, TES, GTF2H2,
SLC16A5, DDAH2, SCAMP5, KRTAP4-9, TTC23, ECT2, PAAF1, TMEM192, PRMT2, GABPB2, CCDC102A, LY6K, RAB11B, RASSF7, MICAL2, PNPLA6, ZNF207, PKM, MYPN, PRSS27, ASXL1, CRKL, TUBB, MFSD11, PWWP2A,
EIF1B, CCDC150, WDR41, PI16, ASAP1, SERTAD4, POMGNT2, EIF4EBP2, PIPOX, AARSD1, ZSWIM4, FBXO42, RILPL1, C5, CFAP20, ATP8B2, PCNP, MKRN2OS, OR14A2, STAT3, TRIM6-TRIM34, TRIM6, RPSA2, RAD23A, PSMB4,
PPFIBP1, COA4, ZSCAN31, ANXA2, CLK4, MBD6, MYLK3, SRSF2, YJU2B, COQ5, CTNNAL1, NBEAL1, SPECC1, COX16, KDM5A, CCDC77, RIN1, RNF20, NUDCD2, HMMR, EPHA10, CENPF, REV3L, SERPINH1, TAGLN2,
MTF2, H4C15, H4C14, CSRNP1, LIFR, ZNF408, ARHGAP1, MRPL52, MIA, CCNG1, ZNF763, SEC22C, UPK3B, ADAP1, ABLIM1, PTPRK, NUF2, TMEM64, ALS2, GULP1, HERC3, MRPL24, ANG, TMEM59, ATP5MF-PTCD1,
ATP5MF, MTAP, GPSM3, PARVA, MAD2L1BP, FNDC3B, DDR2, ZMYM5, TRUB1, HPD, TMIE, ALS2CL, ETV1, RAB1A, MYNN, ERP27, MLH1, EPM2AIP1, FSTL3, MRI1, REST, FUBP1, CYB5R4, TMEM125, MEF2C,
EID2, STAT1, RHBDD1, PLD1, ZNF579, CDC25B, SLMAP, N4BP2, NUDCD3, SFR1, RNF39, CLCNKB, RPL37, PARN, DSE, PYDC5, NKTR, COL12A1, DMAC1, RALGAPB, PNKD, DSP, PIEZO1, RPIA, ZNF148,
NUP160, STK32C, MRE11, LRRC27, DIABLO, ANKRD49, CENPC, RNASE4, ANKRD18B, ACYP2, IGF2BP2, ATG5, GRM1, HNMT, RBM25, C1orf159, TTC31, MYADM, PIK3CD, ZNF474, KDM3A, SNX5, MGME1, EHF, SRRT,
RTKN, MAP3K9, LCMT2, MAPDA, SHBG, DDX19A, ELMO1, USF2, C2orf42, KMT5C, MCM10, GAN, ZNF221, NDE1, EXOC7, IFITM3, DARS1, STXBP3, RBFOX2, ARRB2, ZC3H4, LTBP1, CHST15, SIKE1, MIER1,
DNAI4, HNRNPA2B1, ABHD12, MRPL53, SIRT1, DUSP12, SKI, DMD, BMS1, RMDN2, PDE6D, PDZK1, NPAS3, BATF, ZNF143, UBA1, SH2D5, LTBP3, UGP2, IQSEC1, CCDC88C, SRBD1, MSLN, PROSER3, RASSF1,
TTC33, NOL11, ERLIN2, RAD54L, NABP2, PDE4DIP, MICU1, RTTN, WDR11, SAT2, DYNLT4, BTBD19, BCL6, TRAPPC3, PHKG2, FGD4, USF1, APOE, HES4, CWF19L1, CCSER2, CCNG2, TIMM10, ZNG1A, AIG1
